# aldehyde dehydrogenase (NAD+) activity

Organism: Dictyostelium discoideum
Source: Gene Ontology annotations
Aspect: molecular function
Evidence codes: IBA biological aspect of ancestor; IEA electronic annotation; ISS sequence or structural similarity

Catalysis of the reaction: an aldehyde + H2O + NAD+ = a carboxylate + 2 H+ + NADH.

Genes annotated directly (8):
- comG (aldehyde dehydrogenase): enables, IBA; IEA
- DDB_G0270028 (aldehyde dehydrogenase): enables, ISS
- DDB_G0276821 (aldehyde dehydrogenase): enables, IEA; ISS
- DDB_G0283943 (aldehyde dehydrogenase): enables, ISS
- DDB_G0288521 (aldehyde dehydrogenase): enables, ISS; IBA
- DDB_G0290535 (aldehyde dehydrogenase): enables, ISS; IBA; IEA
- DDB_G0290537 (aldehyde dehydrogenase): enables, ISS; IBA; IEA
- hydA (aldehyde dehydrogenase): enables, ISS; IBA; IEA

Genes annotated directly: enables, IBA (7):
DDB_G0267610 DDB_G0276305 DDB_G0279613 DDB_G0279683 DDB_G0287085 DDB_G0291019 DDB_G0294567

Further genes annotated to more specific terms (1):
DDB_G0283293

Identifier: GO:0004029
Parent terms: is a aldehyde dehydrogenase [NAD(P)+] activity
Child terms with annotated genes: L-glutamate gamma-semialdehyde dehydrogenase (NAD+) activity (1); lactaldehyde dehydrogenase (NAD+) activity (1)
